Organism: Homo sapiens
Source: miEAA, miRPathDB WikiPathways mature

microRNAs (6):
- hsa-miR-3922-3p
- hsa-miR-6738-3p
- hsa-miR-544a
- hsa-miR-4727-5p
- hsa-miR-4699-5p
- hsa-miR-3162-3p

microRNA set: Triacylglyceride Synthesis
